# histone H4K20me methyltransferase activity

Organism: Mus musculus
Source: Gene Ontology annotations
Aspect: molecular function
Evidence codes: EXP inferred from experiment; IDA direct assay; IEA electronic annotation; ISO sequence orthology; ISS sequence or structural similarity

Catalysis of the reaction: N(6)-methyl-L-lysyl(20)-[histone H4] + S-adenosyl-L-methionine = H+ + N(6),N(6)-dimethyl-L-lysyl(20)-[histone H4] + S-adenosyl-L-homocysteine. This reaction is the addition of a methyl group to the monomethylated lysine residue at position 20 of histone H4, producing H4K20me2.

Genes annotated directly (5):
- Kmt5b (lysine methyltransferase 5B): enables, EXP PMID:15145825; EXP PMID:24049080; EXP PMID:28114273; IEA; 1 more
- Kmt5c (lysine methyltransferase 5C): enables, EXP PMID:15145825; EXP PMID:24049080; EXP PMID:28114273; IEA; 1 more
- Prdm9 (PR domain containing 9): enables, EXP PMID:24785241; IEA
- Setd4 (SET domain containing 4): enables, ISS; IEA; ISO
- Trp53bp1 (transformation related protein 53 binding protein 1): enables, IDA PMID:23209566

Identifier: GO:0140941
Synonyms: histone H4 methyl lysine(20) N-methyltransferase activity (H4-K20 specific); histone H4K20me methylase activity
Parent terms: is a histone H4K20 methyltransferase activity
